hereditary spastic paraplegia 50
Xenopus tropicalis, Alliance of Genome Resources disease annotations

A hereditary spastic paraplegia that has material basis in mutation in the AP4M1 gene on chromosome 7q22.1.

Identifier: DOID:0110802
Synonyms: adaptor protein complex 4 deficiency; AP-4-associated hereditary spastic paraplegia; AP-4 deficiency syndrome; autosomal recessive spastic paraplegia 50; SPG50
Parent terms: is a autosomal recessive disease; is a spastic quadriplegic cerebral palsy; is a hereditary spastic paraplegia
Evidence codes: IEA electronic annotation

Associated genes (1):
- ap4m1 (adaptor related protein complex 4 subunit mu 1): implicated via orthology, IEA based on AP4M1 (Hsa)
